Organism: Homo sapiens
Source: DisGeNET, all sources
Class: Neoplastic Process

Score below 0.1, mostly text-mined (18):
- TP53 (tumor protein p53)
- IFI27 (interferon alpha inducible protein 27)
- PCNA (proliferating cell nuclear antigen)
- PSMD9 (proteasome 26S subunit, non-ATPase 9)
- ZNRD2 (zinc ribbon domain containing 2)
- DCTN6 (dynactin subunit 6)
- TMED7 (transmembrane p24 trafficking protein 7)
- TICAM2 (TIR domain containing adaptor molecule 2)
- TMED7-TICAM2 (TMED7-TICAM2 readthrough)
- H3P23 (H3 histone pseudogene 23)
- BCL2 (BCL2 apoptosis regulator)
- CDKN1A (cyclin dependent kinase inhibitor 1A)
- CDKN1B (cyclin dependent kinase inhibitor 1B)
- EGFR (epidermal growth factor receptor)
- HLA-DQA1 (major histocompatibility complex, class II, DQ alpha 1)
- MKI67 (marker of proliferation Ki-67)
- PTEN (phosphatase and tensin homolog)
- CIB1 (calcium and integrin binding 1)

Disease: Squamous Papilloma of the Larynx
UMLS: C0240164
